beta-galactosidase activity
Macaca mulatta, Gene Ontology annotations

Catalysis of the hydrolysis of terminal, non-reducing beta-D-galactose residues in beta-D-galactosides.

Identifier: GO:0004565
Parent terms: is a galactosidase activity
Aspect: molecular function
Evidence codes: IBA biological aspect of ancestor; IEA electronic annotation

Genes annotated directly (5):
- GBA3 (glucosylceramidase beta 3): enables, IBA
- GLB1 (galactosidase beta 1): enables, IEA; IBA
- GLB1L (galactosidase beta 1 like): enables, IBA; IEA
- GLB1L2 (galactosidase beta 1 like 2): enables, IEA; IBA
- GLB1L3 (galactosidase beta 1 like 3): enables, IBA; IEA
